# AXIAL LENGTH

Organism: Homo sapiens
Source: Enrichr library GWAS Catalog 2025
Set type: genes mapped to variants associated with a trait
Resource: https://www.ebi.ac.uk/gwas

Genes (57):
ACTC1, ACTR8, ADGRA2, AIRIM, APOF, ARHGAP18, BMP2, BRF2, CACNA1D, CDCA8, CDH4, CHDH, COL8A1, CRY2, DNALI1, DYNC2I2, EPHA10, ERLIN2, FILIP1L, FOCAD, GJD2, GLE1, GLS2, GNL2, HACD4,
HMGA2, IFNB1, IL17RB, IL23A, LAMA2, LARGE2, MAPK8IP1, MIP, OR4A47, PAN2, PEX16, PHF21A, PKN3, PLPBP, RAB11FIP1, RSPO1, SELENOK, SET, SLC35C1, SNIP1, SPRYD4, SPTAN1, STAT2, STAU2, TBC1D23,
TECRL, TIMELESS, TPRG1, ZC3H11B, ZDHHC12, ZER1, ZNF469
